GO term: UDP-N-acetylglucosamine transmembrane transport
Species: Caenorhabditis elegans
Database: Gene Ontology annotations
Description: The process in which UDP-N-acetylglucosamine is transported across a membrane.
Identifier: GO:1990569
Parent terms: is a pyrimidine nucleotide-sugar transmembrane transport
Aspect: biological process
Evidence codes: IBA biological aspect of ancestor; IDA direct assay; IEA electronic annotation

Genes annotated directly (5):
- nstp-1 (UAA transporter): involved in, IBA
- nstp-2 (UDP-xylose and UDP-N-acetylglucosamine transporter): involved in, IBA
- nstp-4 (UDP-N-acetylglucosamine/UDP-N-acetylgalactosaminetransporter nstp-4): involved in, IDA PMID:17060606
- sqv-7 (UDP-sugar transporter sqv-7): involved in, IEA
- srf-3 (UDP-galactose/UDP-N-acetylglucosamine transporter srf-3): involved in, IDA PMID:15123614
